abnormal trigeminal motor nucleus morphology
Mus musculus, Mouse Genome Informatics, Mammalian Phenotype annotations of single-gene genotypes

any structural anomaly of the group of motor neurons innervating the muscles of mastication

Identifier: MP:0000911
Synonyms: abnormal motor nucleus, trigeminal morphology
Parent terms: is a abnormal pons morphology
Child terms with annotated genes: small trigeminal motor nucleus (1)

Genes whose perturbation gives this phenotype (3):
- Dst (dystonin): Dst<Gt(E182H05)Wrst>/Dst<Gt(E182H05)Wrst> PMID:25195653
- Grid2 (glutamate receptor, ionotropic, delta 2): Grid2<Lc>/Grid2<Lc> PMID:9065501
- Sod2 (superoxide dismutase 2, mitochondrial): Sod2<tm1Cje>/Sod2<tm1Cje> PMID:15721992

Further genes annotated to more specific terms (1):
Cntfr
